Organism: Homo sapiens
Source: Harmonizome dataset CTD Gene-Chemical Interactions
Set type: chemical
Association: gene-chemical associations by manual literature curation
Measurement: association by literature curation

Genes (14):
ERBB2, PRKCE, EPHX2, ESR1, GJB2, GJA1, SLC18A2, AR, EPHX1, PLCG1, GSR, NR1I2, CYP1A1, ESR2

Gene set: Heptachlor Epoxide
An oxane that has formula C10H5Cl7O. (Chemical Entities of Biological Interest Ontology, CHEBI_34786)
Link: http://ctdbase.org/detail.go?type=chem&acc=D006534
